Gene set: DMPK
Organism: Homo sapiens
Source: Harmonizome dataset MSigDB Cancer Gene Co-expression Modules
Set type: co-expressed gene
Association: gene-gene associations by co-expression of genes across collections of microarray samples
Measurement: gene expression by microarray or RNA-seq
dystrophia myotonica-protein kinase. The protein encoded by this gene is a serine-threonine kinase that is closely related to other kinases that interact with members of the Rho family of small GTPases. Substrates for this enzyme include myogenin, the beta-subunit of the L-type calcium channels, and phospholemman. The 3' untranslated region of this gene contains 5-37 copies of a CTG trinucleotide repeat. Expansion of this unstable motif to 50-5,000 copies causes myotonic dystrophy type I, which increases in severity with increasing repeat element copy number. Repeat expansion is associated with condensation of local chromatin structure that disrupts the expression of genes in this region. Several alternatively spliced transcript variants of this gene have been described, but the full-length nature of some of these variants has not been determined. [provided by RefSeq, Jul 2008] (NCBI Entrez Gene Database, 1760)
Link: http://www.broadinstitute.org/gsea/msigdb/cards/MORF_DMPK

Genes (176):
ABCB1, ABCB10, ABO, ADAMTSL3, AMMECR1, AMOT, AOC4P, APOBEC1, AQP7, ATF2, ATP6V0A2, ATP8B1, ATXN3, BARX2, BIRC5, BRD4, BRINP3, BRWD1, CACNA2D1, CADM4, CALN1, CAMK4, CAMTA1, CDC42BPA, CDC73,
CDYL, CEP162, CFH, CHRNB4, CLCN3, COL14A1, COL19A1, COL8A1, COQ7, CPB2, CPEB3, CRHR1, CTSB, CXCL5, CYP1A1, CYP2E1, DDI2, DDX52, DKFZP434C153, DMD, DMPK, DNAJC22, DRD1, EDIL3, ELOVL6,
EPB41L1, EPHB2, EXOC4, F2RL1, FAM153B, FBXL4, FGF18, FNTB, FOSL1, FSHR, FUT1, FZD5, GABRB2, GCA, GCM1, GJB5, GLE1, GLRA3, GNA11, GNG4, GPR171, GPR19, GUCY2F, HCRTR2, HEPH,
HNF1A, HOXB7, HSD3B2, HTR1E, IFNA1, IFNA10, IFNA14, IGKV7-3, IL13RA1, IPO9, ITGBL1, ITIH3, JADE3, JRKL, KCNA5, KLRC4, KRT2, KRT34, LDB3, LGI1, LORICRIN, LRP4, MAGEA8, MAGEA9, MAN1A2,
MAP2, MC5R, MDM2, MFN1, MLLT10, MNAT1, MPP3, MSH3, NEB, NEDD4L, NHEJ1, NPFF, NR1I2, NR3C2, NTNG2, OR2B6, P2RY10, PAFAH1B2, PART1, PAX6, PCDH7, PCM1, PGM3, PHF10, PHLDB1,
PHOX2B, PIK3C2A, PLPPR4, POLR1HASP, POLR3F, PPM1E, PRKCA, PSG1, PVR, R3HCC1L, RAD51D, RB1CC1, RBMXL1, RORB, RREB1, RXRG, RYR3, SERPINA4, SIX6, SLC15A1, SLC33A1, SLC46A3, SLC6A2, SPA17, SPRR2C,
ST8SIA1, STAG1, SULT4A1, SUPT3H, SURF2, TANC2, TBX19, TBXT, TLE1, TMEM184B, TNK1, TRIO, TSSK2, UBE4B, USP46, WBP4, YES1, ZBTB14, ZBTB40, ZNF132, ZNF134, ZNF141, ZNF157, ZNF202, ZNF33B,
ZSCAN26
